Organism: Homo sapiens
Source: miEAA, miRWalk GO mature

microRNAs (50):
- hsa-let-7a-5p
- hsa-let-7b-5p
- hsa-let-7g-5p
- hsa-miR-1229-3p
- hsa-miR-1236-3p
- hsa-miR-124-3p
- hsa-miR-125a-5p
- hsa-miR-1301-3p
- hsa-miR-130b-3p
- hsa-miR-148a-3p
- hsa-miR-148b-3p
- hsa-miR-149-5p
- hsa-miR-155-5p
- hsa-miR-15a-5p
- hsa-miR-16-5p
- hsa-miR-181b-5p
- hsa-miR-183-5p
- hsa-miR-192-5p
- hsa-miR-193b-3p
- hsa-miR-195-5p
- hsa-miR-196a-5p
- hsa-miR-204-5p
- hsa-miR-21-5p
- hsa-miR-212-3p
- hsa-miR-221-3p
- hsa-miR-26b-5p
- hsa-miR-296-3p
- hsa-miR-29b-3p
- hsa-mir-31
- hsa-miR-31-5p
- hsa-miR-324-5p
- hsa-miR-335-5p
- hsa-miR-340-5p
- hsa-miR-34a-5p
- hsa-miR-375-3p
- hsa-miR-378a-3p
- hsa-miR-421
- hsa-miR-423-3p
- hsa-miR-423-5p
- hsa-miR-484
- hsa-miR-500a-5p
- hsa-miR-577
- hsa-miR-590-3p
- hsa-miR-615-3p
- hsa-miR-744-5p
- hsa-miR-877-5p
- hsa-miR-92a-3p
- hsa-miR-92b-3p
- hsa-miR-940
- hsa-miR-99a-5p

microRNA set: GO0043010 camera type eye development
